# nuclear-transcribed mRNA catabolic process, nonsense-mediated decay

Organism: Aspergillus nidulans FGSC A4
Source: Gene Ontology annotations
Aspect: biological process
Evidence codes: IBA biological aspect of ancestor; IEA electronic annotation; IMP mutant phenotype

The nonsense-mediated decay pathway for nuclear-transcribed mRNAs degrades mRNAs in which an amino-acid codon has changed to a nonsense codon; this prevents the translation of such mRNAs into truncated, and potentially harmful, proteins.

Genes annotated directly (4):
- ANIA_00505 (putative nonsense-mediated mRNA decay protein Upf3): involved in, IBA; IEA
- ANIA_00646 (putative regulator of nonsense transcripts): involved in, IBA; IEA
- ANIA_06695 (protein nmdA): involved in, IBA; IEA | acts upstream of or within, IMP PMID:16963627
- ANIA_10010 (decapping enzyme complex catalytic subunit DCP2): involved in, IEA

Genes annotated directly: involved in, IBA (4):
ANIA_07714, ANIA_10164, ANIA_01178, ANIA_06507

Further genes annotated to more specific terms (2):
- ANIA_06007 (SKI complex RNA helicase subunit SKI2)
- ANIA_03812 (exosome non-catalytic core subunit SKI6)

Identifier: GO:0000184
Synonyms: mRNA breakdown, nonsense-mediated decay; mRNA catabolic process, nonsense-mediated; mRNA catabolism, nonsense-mediated; mRNA degradation, nonsense-mediated decay; nonsense-mediated mRNA decay; nuclear mRNA catabolic process, nonsense-mediated decay
Parent terms: is a nuclear-transcribed mRNA catabolic process
Child terms with annotated genes: nuclear-transcribed mRNA catabolic process, 3'-5' exonucleolytic nonsense-mediated decay (2)
